positive regulation of early endosome to late endosome transport
Dictyostelium discoideum, Gene Ontology annotations

Any process that activates or increases the frequency, rate or extent of early endosome to late endosome transport.

Identifier: GO:2000643
Parent terms: is a positive regulation of intracellular transport; is a regulation of early endosome to late endosome transport
Regulates: positively regulates early endosome to late endosome transport
Aspect: biological process
Evidence codes: IBA biological aspect of ancestor

Genes annotated directly (1):
- lvsG (BEACH domain-containing protein): involved in, IBA
